cyclin A2-CDK1 complex
Macaca mulatta, Gene Ontology annotations

A protein complex consisting of cyclin A2 and cyclin-dependent kinase 1 (CDK1). Cyclins are characterized by periodicity in protein abundance throughout the cell cycle. Cyclin-dependent kinases represent a family of serine/threonine protein kinases that become active upon binding to a cyclin regulatory partner.

Identifier: GO:0097122
Parent terms: is a cyclin-dependent protein kinase holoenzyme complex
Aspect: cellular component
Evidence codes: IEA electronic annotation

Genes annotated directly (2):
- CCNA2 (cyclin A2): part of, IEA
- CDK1 (cyclin dependent kinase 1): part of, IEA
